# Sperm annulus

Organism: Homo sapiens
Source: Enrichr library Jensen COMPARTMENTS
Set type: proteins located in a subcellular compartment
Resource: http://compartments.jensenlab.org/

Genes (12):
- BRDT (bromodomain testis associated)
- CYP24A1 (cytochrome P450 family 24 subfamily A member 1)
- DNAJB13 (DnaJ heat shock protein family (Hsp40) member B13)
- FOXI1 (forkhead box I1)
- GTPBP4 (GTP binding protein 4)
- PPP3CC (protein phosphatase 3 catalytic subunit gamma)
- PPP3R2 (protein phosphatase 3 regulatory subunit B, beta)
- SEPTIN12 (septin 12)
- SEPTIN4 (septin 4)
- SEPTIN6 (septin 6)
- SEPTIN7 (septin 7)
- SLC26A8 (solute carrier family 26 member 8)
